Curated Gene Ontology annotations of one organism
Evidence codes: EXP inferred from experiment; ISS sequence or structural similarity

4-hydroxyproline epimerase activity (molecular function, GO:0047580)
- A1S_1325 (4-hydroxyproline 2-epimerase): enables, EXP PMID:24980702

cell outer membrane (cellular component, GO:0009279)
- omp38 (Outer membrane protein Omp38): located in, ISS
- ata (Adhesin Ata autotransporter): located in, EXP PMID:22609912

cell surface (cellular component, GO:0009986)
- ata: located in, EXP PMID:22609912

plasma membrane (cellular component, GO:0005886)
- aceI (Short-chain diamines transporter): located in, EXP PMID:24277845

Organism: Acinetobacter baumannii ATCC 17978
